Organism: Drosophila melanogaster
Source: Gene Ontology annotations
Aspect: molecular function
Evidence codes: IBA biological aspect of ancestor; IC inferred by curator; IDA direct assay; IEA electronic annotation; IGI genetic interaction; IMP mutant phenotype; IPI physical interaction; ISS sequence or structural similarity; TAS traceable author statement

Genes annotated directly (91):
- abd-A (abdominal A): enables, IDA PMID:14507783; IDA PMID:18694568; IEA; IBA
- Adf1 (Adh transcription factor 1): enables, IDA (has input SKIP; has input Shal) PMID:32015391
- Antp (Antennapedia): enables, IDA PMID:11262224; IEA; IBA
- aop (anterior open): enables, IDA PMID:12175485; IBA
- ara (araucan): enables, IDA PMID:8620542; IEA; IBA
- ato (atonal): contributes to, IPI with da PMID:15485919
- B-H1 (BarH1): enables, IMP PMID:14573515; IEA; IBA
- B-H2 (BarH2): enables, IMP PMID:14573515; IEA; IBA
- bap (bagpipe): enables, IGI with betaTub60D PMID:12175492; IEA; IBA
- bcd (bicoid): enables, IDA PMID:12808087; IDA PMID:24637116; IDA PMID:35363606; IEA; 1 more
- bin (biniou): enables, IGI with dpp PMID:11691840; IGI with betaTub60D PMID:12175492; IGI with Hand PMID:17511863; IBA
- bowl (brother of odd with entrails limited): enables, IBA; ISS PMID:8878683
- bs (blistered): enables, IDA (has input shot) PMID:33112231; IEA; IBA
- btd (buttonhead): enables, IDA PMID:9362473; IBA
- byn (brachyenteron): enables, IDA PMID:11850413; IBA
- caup (caupolican): enables, IEA; IBA; ISS PMID:8620542
- cbt (cabut): enables, IBA; ISS PMID:17333257
- CG33557 (uncharacterized protein): enables, IDA (part of positive regulation of transcription by RNA polymerase II; has input Cpr49Ah; has input pdm3; occurs in FBbt:00001724) PMID:39312662; IBA
- chn (charlatan): enables, IDA PMID:15703278; IBA
- ci (cubitus interruptus): enables, IDA PMID:20978080; IDA PMID:24413177; IMP (part of smoothened signaling pathway) PMID:25941387; IDA PMID:8769644; 1 more
- Clamp (Chromatin-linked adaptor for MSL proteins): enables, IDA PMID:34342574
- D (Dichaete): enables, IDA PMID:15790965
- da (daughterless): contributes to, IPI with ato PMID:15485919
- dac (dachshund): enables, TAS PMID:38528987; IBA
- Dfd (Deformed): enables, IDA PMID:12202035; IDA PMID:20634319; IDA PMID:9878063; IEA; 1 more
- Dif (Dorsal-related immunity factor): enables, IDA PMID:7479760; IBA
- dl (dorsal): contributes to, IGI with twi PMID:12459265 | enables, IDA PMID:30982648; IDA PMID:7479760; IBA
- Doc1 (Dorsocross1): enables, IDA PMID:15870289; IBA
- Doc2 (Dorsocross2): enables, IDA PMID:15870289; IBA
- Dp (DP transcription factor): contributes to, IPI with E2f1 PMID:8022787
- E2f1 (E2F transcription factor 1): contributes to, IPI with Dp PMID:8022787
- EcR (Ecdysone receptor): enables, IDA (has input FB:FBgn0087003) PMID:25344753
- eve (even skipped): enables, IDA PMID:10885752; IDA PMID:12482712; IDA PMID:9362473; IEA; 1 more
- exd (extradenticle): contributes to, IPI with hth PMID:20634319; IPI with lab PMID:9405369 | enables, IDA PMID:18694568; IDA PMID:9878063; IEA
- ey (eyeless): enables, IDA PMID:15790965; IDA PMID:18852455; IEA; IBA
- fkh (fork head): enables, IDA PMID:16914497; IBA
- ftz (fushi tarazu): enables, IDA PMID:10885752; IEA; IBA
- GATAd (GATAd): enables, IBA; ISS PMID:15680371
- GATAe (GATAe): enables, IBA; ISS PMID:15680371
- gl (glass): enables, IDA PMID:14597205; IBA
- grh (grainy head): enables, IDA PMID:20599892
- grn (grain): enables, IBA; ISS PMID:7559649
- gt (giant): enables, IDA PMID:10644409; IBA
- hb (hunchback): enables, IDA PMID:10644409; IDA PMID:1671661; IBA
- HGTX (HGTX): enables, IDA PMID:19232326; IEA; IBA
- HLH54F (HLH54F): enables, IBA; ISS PMID:20736287
- hth (homothorax): contributes to, IPI with exd PMID:20634319 | enables, IDA PMID:18694568
- Jra (Jun-related antigen): enables, IDA PMID:2116361; IBA
- kay (kayak): enables, IDA PMID:2116361; IBA
- Kr (Kruppel): enables, IDA PMID:10644409; IDA PMID:1671661
- lab (labial): contributes to, IPI with exd PMID:9405369 | enables, IEA
- lbe (ladybird early): enables, IDA PMID:12482712; IEA; IBA
- lmd (lame duck): enables, IDA PMID:11714674; IMP PMID:11714674; IBA
- M1BP (Motif 1 Binding Protein): enables, IDA PMID:29158293; IBA
- Mad (Mothers against dpp): enables, IDA PMID:24321690; IDA PMID:9230443; IBA
- Mef2 (Myocyte enhancer factor 2): enables, IBA; IEA
- mirr (mirror): enables, IDA PMID:16203991; IEA; IBA; ISS PMID:9136934
- opa (odd paired): enables, IDA PMID:28369060; IBA
- pan (pangolin): enables, IDA PMID:12482712; IBA
- pnr (pannier): enables, IDA PMID:9367990; IBA
- prd (paired): enables, IDA PMID:10885752; IEA; IBA
- Rel (Relish): enables, IDA PMID:19135474; IDA (has input mir-317) PMID:36155909; IBA
- rn (rotund): enables, IDA PMID:18653560; IC PMID:26497147; IBA
- sd (scalloped): enables, IDA PMID:18258485; IDA PMID:18313299; IDA PMID:25027438; IDA PMID:26824654; 2 more
- sens (senseless): enables, IDA PMID:18694568; IEA
- sens-2 (senseless-2): enables, IBA; IEA
- shn (schnurri): enables, IDA PMID:11071761
- sim (single-minded): enables, IDA PMID:9284047; IBA
- sisA (sisterless A): enables, ISS PMID:8370520
- slp1 (sloppy paired 1): enables, IDA PMID:10381570; IBA
- so (sine oculis): enables, IDA PMID:14597205; IEA; IBA
- sob (sister of odd and bowl): enables, IBA; ISS PMID:8878683
- SoxN (SoxNeuro): enables, IDA PMID:15790965
- ss (spineless): contributes to, IDA PMID:16631729
- Stat92E (Signal-transducer and activator of transcription protein at 92E): enables, IBA; IEA
- Su(H) (Suppressor of Hairless): enables, IMP (has input dysf; part of Notch signaling pathway) PMID:25329825; IBA
- sv (shaven): enables, IDA PMID:15790965; IBA
- tap (target of Poxn): enables, IDA (part of positive regulation of transcription by RNA polymerase II; has input Cpr49Ah; has input pdm3; occurs in FBbt:00001724) PMID:39312662; IBA
- tgo (tango): enables, IDA PMID:16631729; IBA
- tin (tinman): enables, IDA PMID:12482712; IDA PMID:15870289; IEA; IBA
- tll (tailless): enables, IDA PMID:7555732
- toy (twin of eyeless): enables, IDA PMID:15790965; IEA; IBA
- trh (trachealess): enables, IBA; ISS PMID:8557189
- Trl (Trithorax-like): enables, IDA PMID:26335634; IDA PMID:28676122; IDA PMID:33720012
- tup (tailup): enables, IDA PMID:17371844; IDA PMID:28296185; IEA; IBA
- twi (twist): contributes to, IGI with dl PMID:12459265 | enables, IDA PMID:9362473; IBA
- tx (taxi): enables, IC PMID:8196652; ISS PMID:8196652
- vnd (ventral nervous system defective): enables, IDA PMID:9832510; IEA; IBA
- zen (zerknullt): enables, IDA PMID:9053307; IEA; IBA
- zfh1 (Zn finger homeodomain 1): enables, IDA PMID:10490660; IEA; IBA
- zld (zelda): enables, IDA PMID:20599892; IDA PMID:22028662; IDA PMID:24637116; IDA PMID:24909324; 7 more

Genes annotated directly: enables, IEA; IBA (59):
- Lim1 (LIM homeobox 1)
- ind (intermediate neuroblasts defective)
- hbn (homeobrain)
- CG18599 (uncharacterized protein)
- Six4 (Six4)
- Dr (Drop)
- Hmx (H6-like-homeobox)
- CG32532 (uncharacterized protein)
- CG34367 (uncharacterized protein)
- en (engrailed)
- E5 (E5)
- gsb-n (gooseberry-neuro)
- PHDP (Putative homeodomain protein)
- btn (buttonless)
- al (aristaless)
- Rx (Retinal Homeobox)
- CG15696 (uncharacterized protein)
- Lim3 (Lim3)
- repo (reversed polarity)
- lbl (ladybird late)
- acj6 (abnormal chemosensory jump 6)
- zfh2 (Zn finger homeodomain 2)
- Scr (Sex combs reduced)
- Ptx1 (Ptx1)
- ap (apterous)
- HLH3B (Helix loop helix protein 3B)
- vvl (ventral veins lacking)
- Clk (Clock)
- lms (lateral muscles scarcer)
- unpg (unplugged)
- CG11294 (uncharacterized protein)
- slou (slouch)
- CG4328 (uncharacterized protein)
- eyg (eyegone)
- scro (scarecrow)
- CG9876 (uncharacterized protein)
- Lmx1a (LIM homeobox transcription factor 1 alpha)
- NK7.1 (NK7.1)
- C15 (C15)
- nub (nubbin)
- pdm2 (POU domain protein 2)
- ro (rough)
- toe (twin of eyg)
- inv (invected)
- HLH4C (Helix loop helix protein 4C)
- ct (cut)
- Drgx (Dorsal root ganglia homeobox)
- oc (ocelliless)
- CG11085 (uncharacterized protein)
- ems (empty spiracles)
- pb (proboscipedia)
- Gsc (Goosecoid)
- bsh (brain-specific homeobox)
- Ubx (Ultrabithorax)
- gsb (gooseberry)
- Pph13 (PvuII-PstI homology 13)
- Abd-B (Abdominal B)
- zen2 (zerknullt-related)
- Dll (Distal-less)

Genes annotated directly: enables, IBA (231):
Pur-alpha, Mabi, l(2)gd1, CG8159, Fer1, Nf-YC, Hand, Atf3, CG12605, Cf2, SREBP, RunxB, Plzf, Usf, Optix, CG11617, Hr38, mid, Phs, fd19B, idc, FoxK, Nf-YB, Met, dve,
CG31612, dysf, sage, maf-S, CG1792, CG11398, fd96Ca, Hesr, fuss, cwo, Ets97D, phol, stc, Cp190, cg, E2f2, E(spl)m8-HLH, sc, Sp1, NfI, Neu2, esg, Sry-beta, Sidpn, fd3F,
Fer2, CG1529, CG7987, org-1, CG32006, CG15710, CG15269, sug, Nf-YA, l(1)sc, Mondo, CG1233, crp, row, salm, dmrt99B, tio, dmrt11E, CG14710, D19A, Doc3, Rfx, fd96Cb, FoxL1, MEP-1,
foxo, E(spl)m7-HLH, Pdp1, pho, wor, l(3)neo38, luna, CG6791, Hinfp, CG32772, Mnt, Poxn, CG4854, Awh, RAF2, trem, Aef1, CG42741, E(spl)mdelta-HLH, CG3847, Ets98B, lz, tsh, CG10462, srp,
FoxP, onecut, Asciz, CG7512, dmrt93B, scrt, Ets21C, odd, Xbp1, CG12299, hang, CG10654, Nnk, sqz, dec, p53, dwg, Sox100B, CG43689, NFAT, nau, CG15011, CG10959, ac, Sry-delta,
CG2712, hry, ase, CG2202, Klf15, Kah, gcm, CG17803, cnc, CG14711, tj, bigmax, REPTOR, bbx, dati, salr, D19B, jim, MESR4, fd102C, ATbp, CG7386, CG30431, CG9727, Atf-2,
Sox102F, Fer3, CG2120, ocm, amos, hkb, sr, dar1, Lime, CG10274, E(spl)mbeta-HLH, Smox, Hey, CG13123, Ets96B, CHES-1-like, CrebA, H15, Deaf1, pros, Oli, CG3032, E(spl)m3-HLH, Opbp, pdm3,
cic, E(spl)mgamma-HLH, CG15725, CG42726, az2, simj, crol, E(spl)m5-HLH, dimm, Eip74EF, Irbp18, ewg, nom, sima, zf30C, MESR3, Med, Su(var)2-1, Myb, croc, prg, gcm2, bi, ovo, Atf6,
CG7786, kn, Axud1, gce, CG3281, dsx, cato, Cdc5, CG1024, ranshi, dpn, CG4424, cas, Snoo, CG18764, CG15478, fd59A, CkIIalpha-i1, RunxA, cyc, CrebB, Mitf, run, ouib, slbo,
Ets65A, Spps, sna, Poxm, CG6813, pnt

Genes annotated directly: enables, IEA (14):
Dbx otp unc-4 svp H2.0 OdsH exex CG34031 Vsx1 Hr4 ftz-f1 HHEX Vsx2 cad

Genes annotated directly: enables, ISS; IBA (12):
CG11456 CG3065 CG11906 indra CG10543 CG9609 CG2116 CG4496 Myc CG17801 CG12942 Boh1

Genes annotated directly: enables, ISS (6):
CG18011, CG30020, CG3407, CG4730, CG5245, CG8478

Shown not to apply (1):
- edl (ETS-domain lacking): enables, IBA

Complexes and other annotated entities (1):
- Hypoxia-inducible transcription factor complex: enables, IDA PMID:16278294

Further genes annotated to more specific terms (74):
achi, apt, Blimp-1, brk, Camta, CG10321, CG10348, CG10431, CG11247, CG11902, CG12071, CG12236, CG12769, CG14655, CG14667, CG15715, CG1602, CG1647, CG1663, CG17328, CG17385, CG17806, CG18081, CG18262, CG2129,
CG31224, CG31365, CG32767, CG43347, CG4360, CG4374, CG4709, CG6689, CG7101, CG7691, CG8089, CG9932, crc, dsf, eg, Eip75B, erm, ERR, gem, ham, Hnf4, Hr3, Hr39, Hr51, Hr78,
Hr83, Hr96, ich, klu, kni, knrl, Mrtf, nerfin-1, nerfin-2, pad, Paris, peb, Sox14, Sox15, Sox21a, Sox21b, su(sable), TfAP-2, ttk, usp, vis, vri, Zif, ZIPIC

GO term: DNA-binding transcription factor activity, RNA polymerase II-specific
A DNA-binding transcription factor activity that modulates the transcription of specific gene sets transcribed by RNA polymerase II.
Identifier: GO:0000981
Synonyms: RNA polymerase II transcription factor activity, sequence-specific DNA binding; RNA polymerase II transcription factor activity, sequence-specific transcription regulatory region DNA binding; sequence-specific DNA binding RNA polymerase II transcription factor activity
Parent terms: is a DNA-binding transcription factor activity
Child terms with annotated genes: DNA-binding transcription repressor activity, RNA polymerase II-specific (60); DNA-binding transcription activator activity, RNA polymerase II-specific (106); nuclear receptor activity (23)
